Relations of Homo sapiens OR1N1 in curated interaction databases, through Pathway Commons

OR1N1 interacts with PLBD1 (BioGRID) [PMID 33961781].